Phenotype: viable vegetative cell population (part 7 of 16)
Species: Schizosaccharomyces pombe
Database: PomBase single-locus phenotype annotations
Description: A cell population phenotype in which cells in the population are viable in the vegetative growth phase of the life cycle.
Identifier: FYPO:0002060
Synonyms: viable cell population during vegetative growth
Parent terms: is a viable cell population
Child terms with annotated genes: slow vegetative cell population growth (453); decreased vegetative cell population growth (2666); normal vegetative cell population growth (1243); normal vegetative cell population growth rate (105)
Further genes annotated only to more specific terms: 364

Genes whose perturbation gives this phenotype, continued:
- pom152: pom152delta (deletion, microscopy) PMID:20473289; pom152delta (deletion, microscopy) PMID:23697806; pom152delta (deletion, cell growth assay) PMID:24637836
- SPOM_SPBC31F10.17C: SPBC31F10.17cdelta (deletion, microscopy) PMID:20473289; SPBC31F10.17cdelta (deletion, microscopy) PMID:23697806
- SPOM_SPAC2G11.09: SPAC2G11.09delta (deletion, microscopy) PMID:20473289; SPAC2G11.09delta (deletion, microscopy) PMID:23697806
- win1: win1delta (deletion, microscopy) PMID:20473289; win1delta (deletion, microscopy) PMID:23697806; win1delta (deletion, cell growth assay) PMID:9693384; 2 more
- pas1: pas1delta (deletion, microscopy) PMID:20473289; pas1delta (deletion, microscopy) PMID:23697806; pas1delta (deletion, cell growth assay) PMID:27168121
- syj2: syj2delta (deletion, microscopy) PMID:20473289; syj2delta (deletion, microscopy) PMID:23697806
- SPOM_SPBC17A3.05C: SPBC17A3.05cdelta (deletion, microscopy) PMID:20473289; SPBC17A3.05cdelta (deletion, microscopy) PMID:23697806
- tif452: tif452delta (deletion, microscopy) PMID:20473289; tif452delta (deletion, microscopy) PMID:23697806
- SPOM_SPAC513.04: SPAC513.04delta (deletion, microscopy) PMID:20473289; SPAC513.04delta (deletion, microscopy) PMID:23697806
- SPOM_SPAC1002.07C: sat1delta (deletion, microscopy) PMID:20473289; sat1delta (deletion, microscopy) PMID:23697806
- zym1: zym1delta (deletion, microscopy) PMID:20473289; zym1delta (deletion, microscopy) PMID:23697806
- SPOM_SPBC14C8.11C: SPBC14C8.11cdelta (deletion, microscopy) PMID:20473289; SPBC14C8.11cdelta (deletion, microscopy) PMID:23697806
- SPOM_SPBC21C3.14C (uncharacterized protein): SPBC21C3.14cdelta (deletion, microscopy) PMID:20473289; SPBC21C3.14cdelta (deletion, microscopy) PMID:23697806
- sdh1: sdh1delta (deletion, microscopy) PMID:20473289; sdh1delta (deletion, microscopy) PMID:23697806
- set6: set6delta (deletion, microscopy) PMID:20473289; set6delta (deletion, microscopy) PMID:23697806
- nup124: nup124delta (deletion, microscopy) PMID:20473289; nup124delta (deletion, microscopy) PMID:23697806; nup124delta (deletion, cell growth assay) PMID:10409764
- lsd90: lsd90delta (deletion, microscopy) PMID:20473289; lsd90delta (deletion, microscopy) PMID:23697806
- met3: met3delta (deletion, microscopy) PMID:20473289; met3delta (deletion, microscopy) PMID:23697806
- fmt1 (methionyl-tRNA formyltransferase Fmt1): fmt1delta (deletion, microscopy) PMID:20473289; fmt1delta (deletion, microscopy) PMID:23697806
- pac4: pac4delta (deletion, microscopy) PMID:20473289; pac4delta (deletion, microscopy) PMID:23697806
- nur1: nur1delta (deletion, microscopy) PMID:20473289; nur1delta (deletion, microscopy) PMID:23697806
- nst1: nst1delta (deletion, microscopy) PMID:20473289; nst1delta (deletion, microscopy) PMID:23697806
- mug191: mug191delta (deletion, microscopy) PMID:20473289; mug191delta (deletion, microscopy) PMID:23697806
- naa38: naa38delta (deletion, microscopy) PMID:20473289; naa38delta (deletion, microscopy) PMID:23697806
- mug14: mug14delta (deletion, microscopy) PMID:20473289; mug14delta (deletion, microscopy) PMID:23697806
- ptl3: ptl3delta (deletion, microscopy) PMID:20473289; ptl3delta (deletion, microscopy) PMID:23697806; ptl3delta (deletion, cell growth assay) PMID:22592553
- SPOM_SPBC25B2.08 (uncharacterized protein): SPBC25B2.08delta (deletion, microscopy) PMID:20473289; SPBC25B2.08delta (deletion, microscopy) PMID:23697806
- SPOM_SPBP19A11.02C: SPBP19A11.02cdelta (deletion, microscopy) PMID:20473289; SPBP19A11.02cdelta (deletion, microscopy) PMID:23697806
- mrx21: mrx21delta (deletion, microscopy) PMID:20473289; mrx21delta (deletion, microscopy) PMID:23697806
- atp4: atp4delta (deletion, microscopy) PMID:20473289; atp4delta (deletion, microscopy) PMID:23697806
- ssd1: ssd1delta (deletion, microscopy) PMID:20473289; ssd1delta (deletion, microscopy) PMID:23697806
- cka1: orb5-19 (unknown, Not assayed or wild type, cell growth assay) PMID:8187760
- nnr2: nnr2delta (deletion, microscopy) PMID:20473289; nnr2delta (deletion, microscopy) PMID:23697806
- meu43: meu43delta (deletion, microscopy) PMID:20473289; meu43delta (deletion, microscopy) PMID:23697806; meu43delta (deletion, cell growth assay) PMID:16615890
- SPOM_SPCC1259.08: SPCC1259.08delta (deletion, microscopy) PMID:20473289; SPCC1259.08delta (deletion, microscopy) PMID:23697806
- dhd1: dhd1delta (deletion, microscopy) PMID:20473289; dhd1delta (deletion, microscopy) PMID:23697806
- SPOM_SPAC14C4.07: SPAC14C4.07delta (deletion, microscopy) PMID:20473289; SPAC14C4.07delta (deletion, microscopy) PMID:23697806
- nto1: nto1delta (deletion, microscopy) PMID:20473289; nto1delta (deletion, microscopy) PMID:23697806
- psy2: psy2delta (deletion, microscopy) PMID:20473289; psy2delta (deletion, microscopy) PMID:23697806
- trm1: trm1delta (deletion, microscopy) PMID:20473289; trm1delta (deletion, microscopy) PMID:23697806; trm1delta (deletion, cell growth assay) PMID:10611485
- SPOM_SPBP4H10.07: SPBP4H10.07delta (deletion, microscopy) PMID:20473289; SPBP4H10.07delta (deletion, microscopy) PMID:23697806; SPBP4H10.07delta (deletion, cell growth assay) PMID:15797925
- gls2: gls2delta (deletion, microscopy) PMID:20473289; gls2delta (deletion, microscopy) PMID:23697806
- ibp1: ibp1delta (deletion, microscopy) PMID:20473289; ibp1delta (deletion, microscopy) PMID:23697806
- SPOM_SPBPB21E7.05: SPBPB21E7.05delta (deletion, microscopy) PMID:20473289; SPBPB21E7.05delta (deletion, microscopy) PMID:23697806
- pgm2: pgm2delta (deletion, microscopy) PMID:20473289; pgm2delta (deletion, microscopy) PMID:23697806
- grn1 (GTPase Grn1): grn1delta (deletion, microscopy) PMID:20473289; grn1delta (deletion, microscopy) PMID:23697806
- ppi1 (cyclophilin family peptidyl-prolyl cis-trans isomerase Cyp2): ppi1delta (deletion, microscopy) PMID:20473289; ppi1delta (deletion, microscopy) PMID:23697806
- SPOM_SPAC664.13 (uncharacterized protein): SPAC664.13delta (deletion, microscopy) PMID:20473289; SPAC664.13delta (deletion, microscopy) PMID:23697806
- SPOM_SPAPB24D3.02C: SPAPB24D3.02cdelta (deletion, microscopy) PMID:20473289; SPAPB24D3.02cdelta (deletion, microscopy) PMID:23697806
- fra2: fra2delta (deletion, microscopy) PMID:20473289; fra2delta (deletion, microscopy) PMID:23697806
- atg11: atg11delta (deletion, microscopy) PMID:20473289; atg11delta (deletion, microscopy) PMID:23697806; atg11delta (deletion, cell growth assay) PMID:11270572
- ade5: ade5delta (deletion, microscopy) PMID:20473289; ade5delta (deletion, microscopy) PMID:23697806
- eno102: eno102delta (deletion, microscopy) PMID:20473289; eno102delta (deletion, microscopy) PMID:23697806
- SPOM_SPBC1709.16C (aromatic ring-opening dioxygenase): SPBC1709.16cdelta (deletion, microscopy) PMID:20473289; SPBC1709.16cdelta (deletion, microscopy) PMID:23697806
- adh1 (alcohol dehydrogenase Adh1): adh1delta (deletion, microscopy) PMID:20473289; adh1delta (deletion, microscopy) PMID:23697806
- orc2: orp2-T3D (amino_acid_mutation, Not assayed or wild type, cell growth assay) PMID:11486016; orp2delta1-91 (partial_amino_acid_deletion, Not assayed or wild type, cell growth assay) PMID:11486016; orp2-T4A (amino_acid_mutation, Not assayed or wild type, cell growth assay) PMID:11486016
- apm1: apm1-1 (partial_amino_acid_deletion, Not assayed or wild type, cell growth assay) PMID:15047861; apm1delta (deletion, microscopy) PMID:20473289; apm1delta (deletion, microscopy) PMID:23697806; 1 more
- SPOM_SPAC8E11.10 (sorbose reductase): SPAC8E11.10delta (deletion, microscopy) PMID:20473289; SPAC8E11.10delta (deletion, microscopy) PMID:23697806
- atg17: atg17delta (deletion, microscopy) PMID:20473289; atg17delta (deletion, microscopy) PMID:23697806
- svp26: svp26delta (deletion, microscopy) PMID:20473289; svp26delta (deletion, microscopy) PMID:23697806
- fmo1: fmo1delta (deletion, microscopy) PMID:20473289; fmo1delta (deletion, microscopy) PMID:23697806
- hrd3: hrd3delta (deletion, microscopy) PMID:20473289; hrd3delta (deletion, microscopy) PMID:23697806
- got1: got1delta (deletion, microscopy) PMID:20473289; got1delta (deletion, microscopy) PMID:23697806
- din1: din1delta (deletion, microscopy) PMID:20473289; din1delta (deletion, microscopy) PMID:23697806; din1delta (deletion, cell growth assay) PMID:11238999
- SPOM_SPBC16A3.12C: SPBC16A3.12cdelta (deletion, microscopy) PMID:20473289; SPBC16A3.12cdelta (deletion, microscopy) PMID:23697806
- mss116: mss116delta (deletion, microscopy) PMID:20473289; mss116delta (deletion, microscopy) PMID:23697806
- tim15: zim17delta (deletion, microscopy) PMID:20473289; zim17delta (deletion, microscopy) PMID:23697806
- cys2: cys2delta (deletion, microscopy) PMID:20473289; cys2delta (deletion, microscopy) PMID:23697806; cys2delta (deletion, cell growth assay) PMID:12618370
- SPOM_SPAC17G6.03: efn3delta (deletion, microscopy) PMID:20473289; efn3delta (deletion, microscopy) PMID:23697806
- dsc2: dsc2delta (deletion, microscopy) PMID:20473289; dsc2delta (deletion, microscopy) PMID:23697806
- ubc13: ubc13delta (deletion, microscopy) PMID:20473289; ubc13delta (deletion, microscopy) PMID:23697806
- ubc15: ubc15delta (deletion, microscopy) PMID:20473289; ubc15delta (deletion, microscopy) PMID:23697806
- pvg5: pvg5delta (deletion, microscopy) PMID:20473289; pvg5delta (deletion, microscopy) PMID:23697806
- SPOM_SPBP4H10.12: SPBP4H10.12delta (deletion, microscopy) PMID:20473289; SPBP4H10.12delta (deletion, microscopy) PMID:23697806
- rik1: rik1delta (deletion, microscopy) PMID:20473289; rik1delta (deletion, microscopy) PMID:23697806
- SPOM_SPAC18G6.12C: SPAC18G6.12cdelta (deletion, microscopy) PMID:20473289; SPAC18G6.12cdelta (deletion, microscopy) PMID:23697806
- hht2: hht2delta (deletion, microscopy) PMID:20473289; hht2delta (deletion, microscopy) PMID:23697806
- rhp23: rhp23delta (deletion, microscopy) PMID:20473289; rhp23delta (deletion, microscopy) PMID:23697806
- mug110: mug110delta (deletion, microscopy) PMID:20473289; mug110delta (deletion, microscopy) PMID:23697806
- bit2: bit2delta (deletion, microscopy) PMID:20473289; bit2delta (deletion, microscopy) PMID:23697806
- sym1: sym1delta (deletion, microscopy) PMID:20473289; sym1delta (deletion, microscopy) PMID:23697806
- ftp105 (Ubp5 interacting protein Ftp10): hid1delta (deletion, microscopy) PMID:20473289; hid1delta (deletion, microscopy) PMID:23697806
- fig4: fig4delta (deletion, microscopy) PMID:20473289; fig4delta (deletion, microscopy) PMID:23697806
- urg1: urg1delta (deletion, microscopy) PMID:20473289; urg1delta (deletion, microscopy) PMID:23697806
- SPOM_SPAC1805.16C: SPAC1805.16cdelta (deletion, microscopy) PMID:20473289; SPAC1805.16cdelta (deletion, microscopy) PMID:23697806
- prt2 (ncRNA): prt2delta (deletion, microscopy) PMID:20473289; prt2delta (deletion, microscopy) PMID:23697806
- hri2: hri2delta (deletion, microscopy) PMID:20473289; hri2delta (deletion, microscopy) PMID:23697806
- fyv4: fyv4delta (deletion, microscopy) PMID:20473289; fyv4delta (deletion, microscopy) PMID:23697806
- rti1 (DNA repair and recombination protein): rti1delta (deletion, microscopy) PMID:20473289; rti1delta (deletion, microscopy) PMID:23697806
- rad31: rad31delta (deletion, microscopy) PMID:20473289; rad31delta (deletion, microscopy) PMID:23697806
- nrm1: nrm1delta (deletion, microscopy) PMID:20473289; nrm1delta (deletion, microscopy) PMID:23697806
- vps71: vps71delta (deletion, microscopy) PMID:20473289; vps71delta (deletion, microscopy) PMID:23697806
- SPOM_SPCC584.03C: SPCC584.03cdelta (deletion, microscopy) PMID:20473289; SPCC584.03cdelta (deletion, microscopy) PMID:23697806
- vma3: vma3delta (deletion, cell growth assay) PMID:23521895
- ugp1: ugp1delta (deletion, microscopy) PMID:20473289; ugp1delta (deletion, microscopy) PMID:23697806
- SPOM_SPAC13G7.09C: SPAC13G7.09cdelta (deletion, microscopy) PMID:20473289; SPAC13G7.09cdelta (deletion, microscopy) PMID:23697806
- mid2: mid2delta (deletion, microscopy) PMID:20473289; mid2delta (deletion, microscopy) PMID:23697806; mid2delta (deletion, cell growth assay) PMID:12668659
- abc2: abc2delta (deletion, microscopy) PMID:20473289; abc2delta (deletion, microscopy) PMID:23697806; abc2delta (deletion, cell growth assay) PMID:16849797
- SPOM_SPBC21C3.12C: SPBC21C3.12cdelta (deletion, microscopy) PMID:20473289; SPBC21C3.12cdelta (deletion, microscopy) PMID:23697806
- bag102 (BAG family molecular chaperone regulator Bag102): bag102delta (deletion, microscopy) PMID:20473289; bag102delta (deletion, microscopy) PMID:23697806
- dpc13: dpc13delta (deletion, cell growth assay) PMID:20519959; dpc13delta (deletion, cell growth assay) PMID:27168121
- thi2: thi2delta (deletion, microscopy) PMID:20473289; thi2delta (deletion, microscopy) PMID:23697806
- och1: och1delta (deletion, microscopy) PMID:20473289; och1delta (deletion, microscopy) PMID:23697806; och1delta (deletion, cell growth assay) PMID:27168121
- rtf2: rtf2delta (deletion, microscopy) PMID:20473289; rtf2delta (deletion, microscopy) PMID:23697806
- SPOM_SPAC11D3.01C: SPAC11D3.01cdelta (deletion, microscopy) PMID:20473289; SPAC11D3.01cdelta (deletion, microscopy) PMID:23697806; SPAC11D3.01cdelta (deletion, cell growth assay) PMID:16615890
- atg1802 (phosphatidylinositol-3,5-bisphosphate binding protein Atg1802): atg1802delta (deletion, microscopy) PMID:20473289; atg1802delta (deletion, microscopy) PMID:23697806
- mtf2: mtf2delta (deletion, microscopy) PMID:20473289; mtf2delta (deletion, microscopy) PMID:23697806; mtf2::kanMX6 (disruption, Not assayed or wild type, cell growth assay) PMID:29458562
- snf22: snf22delta (deletion, microscopy) PMID:20473289; snf22delta (deletion, microscopy) PMID:23697806; snf22delta (deletion, cell growth assay) PMID:18622392
- abc4: abc4delta (deletion, microscopy) PMID:20473289; abc4delta (deletion, microscopy) PMID:23697806; abc4delta (deletion, cell growth assay) PMID:16849797
- utp16: utp16delta (deletion, microscopy) PMID:20473289; utp16delta (deletion, microscopy) PMID:23697806
- isp4: isp4delta (deletion, microscopy) PMID:20473289; isp4delta (deletion, microscopy) PMID:23697806; isp4delta (deletion, cell growth assay) PMID:7954893; 1 more
- aru1: aru1delta (deletion, microscopy) PMID:20473289; aru1delta (deletion, microscopy) PMID:23697806
- mog1: mog1+ (wild_type, Overexpression, cell growth assay) PMID:11686304
- kin1: kin1delta (deletion, microscopy) PMID:20473289; kin1delta (deletion, microscopy) PMID:23697806
- SPOM_SPCC1450.12: SPCC1450.12delta (deletion, microscopy) PMID:20473289; SPCC1450.12delta (deletion, microscopy) PMID:23697806
- mug70: mug70delta (deletion, microscopy) PMID:20473289; mug70delta (deletion, microscopy) PMID:23697806; mug70delta (deletion, cell growth assay) PMID:15797925
- bud23: bud23delta (deletion, microscopy) PMID:20473289; bud23delta (deletion, microscopy) PMID:23697806
- sfc4: sfc4delta (deletion, microscopy) PMID:20473289; sfc4delta (deletion, microscopy) PMID:23697806
- SPOM_SPAC1565.03: SPAC1565.03delta (deletion, microscopy) PMID:20473289; SPAC1565.03delta (deletion, microscopy) PMID:23697806
- hmt1: hmt1delta (deletion, microscopy) PMID:20473289; hmt1delta (deletion, microscopy) PMID:23697806; hmt1delta (deletion, cell growth assay) PMID:16849797
- apc15 (anaphase-promoting complex platform subcomplex scaffold subunit Apc15): apc15delta (deletion, microscopy) PMID:20473289; apc15delta (deletion, microscopy) PMID:23697806; apc15delta (deletion, cell growth assay) PMID:12477395
- nhp6: nhp6delta (deletion, microscopy) PMID:20473289; nhp6delta (deletion, microscopy) PMID:23697806
- atg6 (beclin family protein): atg6delta (deletion, microscopy) PMID:20473289; atg6delta (deletion, microscopy) PMID:23697806
- phb1: phb1delta (deletion, microscopy) PMID:20473289; phb1delta (deletion, microscopy) PMID:23697806
- spc34: spc34delta (deletion, microscopy) PMID:20473289; spc34delta (deletion, microscopy) PMID:23697806; spc34delta (deletion, cell growth assay) PMID:16079915
- por1: por1delta (deletion, microscopy) PMID:20473289; por1delta (deletion, microscopy) PMID:23697806
- trm61: trm61delta (deletion, microscopy) PMID:20473289; trm61delta (deletion, microscopy) PMID:23697806
- SPOM_SPAC1F5.03C: SPAC1F5.03cdelta (deletion, microscopy) PMID:20473289; SPAC1F5.03cdelta (deletion, microscopy) PMID:23697806
- hdd1: hdd1delta (deletion, microscopy) PMID:20473289; hdd1delta (deletion, microscopy) PMID:23697806
- SPOM_SPAC6B12.14C: SPAC6B12.14cdelta (deletion, microscopy) PMID:20473289; SPAC6B12.14cdelta (deletion, microscopy) PMID:23697806
- mug64: mug64delta (deletion, microscopy) PMID:20473289; mug64delta (deletion, microscopy) PMID:23697806
- fhn1: fhn1delta (deletion, microscopy) PMID:20473289; fhn1delta (deletion, microscopy) PMID:23697806
- atg44: atg44delta (deletion, microscopy) PMID:20473289; atg44delta (deletion, microscopy) PMID:23697806
- elo2: elo2delta (deletion, microscopy) PMID:20473289; elo2delta (deletion, microscopy) PMID:23697806
- SPOM_SPBC887.02: SPBC887.02delta (deletion, microscopy) PMID:20473289; SPBC887.02delta (deletion, microscopy) PMID:23697806
- kgd1: kgd1delta (deletion, microscopy) PMID:20473289; kgd1delta (deletion, microscopy) PMID:23697806; kgd1delta (deletion, cell growth assay) PMID:15797925
- thc1: thc1delta (deletion, microscopy) PMID:20473289; thc1delta (deletion, microscopy) PMID:23697806
- SPOM_SPBPB7E8.02: SPBPB7E8.02delta (deletion, microscopy) PMID:20473289; SPBPB7E8.02delta (deletion, microscopy) PMID:23697806
- rhn1: rhn1delta (deletion, microscopy) PMID:20473289; rhn1delta (deletion, microscopy) PMID:23697806
- aim18: aim18delta (deletion, microscopy) PMID:20473289; aim18delta (deletion, microscopy) PMID:23697806
- nmd5: nmd5delta (deletion, microscopy) PMID:20473289; nmd5delta (deletion, microscopy) PMID:23697806
- cdd1: cdd1delta (deletion, microscopy) PMID:20473289; cdd1delta (deletion, microscopy) PMID:23697806
- lys12: lys12delta (deletion, microscopy) PMID:20473289; lys12delta (deletion, microscopy) PMID:23697806
- sdh7: sdh7delta (deletion, microscopy) PMID:20473289; sdh7delta (deletion, microscopy) PMID:23697806; sdh7delta (deletion, cell growth assay) PMID:27168121
- imt3: imt3delta (deletion, microscopy) PMID:20388730; imt3delta (deletion, microscopy) PMID:20473289; imt3delta (deletion, microscopy) PMID:23697806
- eos1 (N-glycosylation protein): eos1delta (deletion, microscopy) PMID:20473289; eos1delta (deletion, microscopy) PMID:23697806
- SPOM_SPCC126.11C: SPCC126.11cdelta (deletion, microscopy) PMID:20473289; SPCC126.11cdelta (deletion, microscopy) PMID:23697806
- inv1: inv1delta (deletion, microscopy) PMID:20473289; inv1delta (deletion, microscopy) PMID:23697806
- man1: man1delta (deletion, microscopy) PMID:20473289; man1delta (deletion, microscopy) PMID:23697806; man1delta (deletion, cell growth assay) PMID:22540024
- SPOM_SPAC16A10.03C: SPAC16A10.03cdelta (deletion, microscopy) PMID:20473289; SPAC16A10.03cdelta (deletion, microscopy) PMID:23697806
- grt1: grt1delta (deletion, microscopy) PMID:20473289; grt1delta (deletion, microscopy) PMID:23697806; grt1+ (wild_type, Overexpression, cell growth assay) PMID:11058086
- SPOM_SPCC162.02C: SPCC162.02cdelta (deletion, microscopy) PMID:20473289; SPCC162.02cdelta (deletion, microscopy) PMID:23697806
- plt1: plt1delta (deletion, microscopy) PMID:20473289; plt1delta (deletion, microscopy) PMID:23697806; plt1delta (deletion, cell growth assay) PMID:15797925
- SPOM_SPAC869.09: SPAC869.09delta (deletion, microscopy) PMID:20473289; SPAC869.09delta (deletion, microscopy) PMID:23697806
- rps2801: rps2801delta (deletion, microscopy) PMID:20473289; rps2801delta (deletion, microscopy) PMID:23697806
- SPOM_SPBC18E5.09C: SPBC18E5.09cdelta (deletion, microscopy) PMID:20473289; SPBC18E5.09cdelta (deletion, microscopy) PMID:23697806
- app1: app1delta (deletion, microscopy) PMID:20473289; app1delta (deletion, microscopy) PMID:23697806
- cdc2: cdc2-1w (amino_acid_mutation, Not assayed or wild type, cell growth assay) PMID:2406029
- SPOM_SPAC1039.06: SPAC1039.06delta (deletion, microscopy) PMID:20473289; SPAC1039.06delta (deletion, microscopy) PMID:23697806
- sod22: sod22delta (deletion, microscopy) PMID:20473289; sod22delta (deletion, microscopy) PMID:23697806
- mug146 (protein mug46): mug146delta (deletion, microscopy) PMID:20473289; mug146delta (deletion, microscopy) PMID:23697806
- SPOM_SPAC1805.10: ccz1delta (deletion, microscopy) PMID:20473289; ccz1delta (deletion, microscopy) PMID:23697806
- pgt1: pgt1delta (deletion, microscopy) PMID:20473289; pgt1delta (deletion, microscopy) PMID:23697806; pgt1::KanMX4 (disruption, Not assayed or wild type, cell growth assay) PMID:19180638
- cul4: cul4delta (deletion, cell growth assay) PMID:27168121
- ubp11 (ubiquitin hydrolase Ubp11): ubp11delta (deletion, microscopy) PMID:20473289; ubp11delta (deletion, microscopy) PMID:23697806; ubp11delta (deletion, cell growth assay) PMID:16615890
- wwm3: wwm3delta (deletion, microscopy) PMID:20473289; wwm3delta (deletion, microscopy) PMID:23697806
- cao2: cao2delta (deletion, microscopy) PMID:20473289; cao2delta (deletion, microscopy) PMID:23697806
- mrf1: mrf1delta (deletion, microscopy) PMID:20473289; mrf1delta (deletion, microscopy) PMID:23697806
- naa40 (histone N-acetyltransferase Naa40/NatD): naa40delta (deletion, microscopy) PMID:20473289; naa40delta (deletion, microscopy) PMID:23697806
- rpl3201: rpl3201delta (deletion, microscopy) PMID:20473289; rpl3201delta (deletion, microscopy) PMID:23697806
- cid16: cid16delta (deletion, microscopy) PMID:20473289; cid16delta (deletion, microscopy) PMID:23697806
- rpp201: rpp201delta (deletion, microscopy) PMID:20473289; rpp201delta (deletion, microscopy) PMID:23697806
- dcn1: dcn1delta (deletion, microscopy) PMID:20473289; dcn1delta (deletion, microscopy) PMID:23697806
- dga1: dga1delta (deletion, microscopy) PMID:20473289; dga1delta (deletion, microscopy) PMID:23697806; dga1delta (deletion, cell growth assay) PMID:12963726
- mdh1: mdh1delta (deletion, microscopy) PMID:20473289; mdh1delta (deletion, microscopy) PMID:23697806
- cwf18: cwf18delta (deletion, microscopy) PMID:20473289; cwf18delta (deletion, microscopy) PMID:23697806
- dak2: dak2delta (deletion, microscopy) PMID:20473289; dak2delta (deletion, microscopy) PMID:23697806
- icp55: icp55delta (deletion, microscopy) PMID:20473289; icp55delta (deletion, microscopy) PMID:23697806
- dus4: dus4delta (deletion, microscopy) PMID:20473289; dus4delta (deletion, microscopy) PMID:23697806
- qng1: qng1delta (deletion, microscopy) PMID:20473289; qng1delta (deletion, microscopy) PMID:23697806
- dhx29: dhx29delta (deletion, microscopy) PMID:20473289; dhx29delta (deletion, microscopy) PMID:23697806
- grx3: grx3delta (deletion, microscopy) PMID:20473289; grx3delta (deletion, microscopy) PMID:23697806
- car2: car2delta (deletion, microscopy) PMID:20473289; car2delta (deletion, microscopy) PMID:23697806
- cit1: cit1delta (deletion, microscopy) PMID:20473289; cit1delta (deletion, microscopy) PMID:23697806
- cao1: cao1delta (deletion, microscopy) PMID:20473289; cao1delta (deletion, microscopy) PMID:23697806
- cek1: cek1delta (deletion, microscopy) PMID:20473289; cek1delta (deletion, microscopy) PMID:23697806; cek1delta (deletion, cell growth assay) PMID:8065367
- SPOM_SPCC777.12C (ER stress response thioredoxin family membrane disulfide oxidoreductase): SPCC777.12cdelta (deletion, microscopy) PMID:20473289; SPCC777.12cdelta (deletion, microscopy) PMID:23697806
- mfm3: mfm3delta (deletion, microscopy) PMID:20473289; mfm3delta (deletion, microscopy) PMID:23697806
- tsr401: tsr401delta (deletion, microscopy) PMID:20473289; tsr401delta (deletion, microscopy) PMID:23697806
- mni1: mni1delta (deletion, microscopy) PMID:20473289; mni1delta (deletion, microscopy) PMID:23697806
- rem1: rem1delta (deletion, microscopy) PMID:20473289; rem1delta (deletion, microscopy) PMID:23697806
- etf2: etf2delta (deletion, microscopy) PMID:20473289; etf2delta (deletion, microscopy) PMID:23697806
- mug124: mug124delta (deletion, microscopy) PMID:20473289; mug124delta (deletion, microscopy) PMID:23697806
- pmd1: pmd1delta (deletion, microscopy) PMID:20473289; pmd1delta (deletion, microscopy) PMID:23697806; pmd1delta (deletion, cell growth assay) PMID:16849797
- caf16: caf16delta (deletion, microscopy) PMID:20473289; caf16delta (deletion, microscopy) PMID:23697806
- SPOM_SPAC11D3.18C: SPAC11D3.18cdelta (deletion, microscopy) PMID:20473289; SPAC11D3.18cdelta (deletion, microscopy) PMID:23697806
- gas4: gas4delta (deletion, microscopy) PMID:20473289; gas4delta (deletion, microscopy) PMID:23697806
- set10: set10delta (deletion, microscopy) PMID:20473289; set10delta (deletion, microscopy) PMID:23697806
- mta1: mta1delta (deletion, microscopy) PMID:20473289; mta1delta (deletion, microscopy) PMID:23697806
- fft3 (protein Fft3): fft3delta (deletion, microscopy) PMID:20473289; fft3delta (deletion, microscopy) PMID:23697806
- sol1: sol1delta (deletion, microscopy) PMID:20473289; sol1delta (deletion, microscopy) PMID:23697806; sol1delta (deletion, cell growth assay) PMID:18622392
- dri1: dri1delta (deletion, microscopy) PMID:20473289; dri1delta (deletion, microscopy) PMID:23697806
- erf2 (palmitoyltransferase Erf2): erf2delta (deletion, microscopy) PMID:20473289; erf2delta (deletion, microscopy) PMID:23697806
- mug10 (Rho guanine nucleotide exchange factor): mug10delta (deletion, microscopy) PMID:20473289; mug10delta (deletion, microscopy) PMID:23697806; mug10delta (deletion, cell growth assay) PMID:16615890
- pil1: pil1delta (deletion, microscopy) PMID:20473289; pil1delta (deletion, microscopy) PMID:23697806
- lsm1: lsm1delta (deletion, microscopy) PMID:20473289; lsm1delta (deletion, microscopy) PMID:23697806
- pho2: pho2delta (deletion, microscopy) PMID:20473289; pho2delta (deletion, microscopy) PMID:23697806
- mug5 (protein mug5): mug5delta (deletion, microscopy) PMID:20473289; mug5delta (deletion, microscopy) PMID:23697806
- yaf9 (NuA4 and Swr1 complex YEATS family subunit Yaf9): yaf9delta (deletion, microscopy) PMID:20473289; yaf9delta (deletion, microscopy) PMID:23697806
- fmp40: sel0delta (deletion, microscopy) PMID:20473289; sel0delta (deletion, microscopy) PMID:23697806
- med31: med31delta (deletion, microscopy) PMID:20473289; med31delta (deletion, microscopy) PMID:23697806
- hrr1: hrr1delta (deletion, microscopy) PMID:20473289; hrr1delta (deletion, microscopy) PMID:23697806
- rhs1: rhs1delta (deletion, microscopy) PMID:20473289; rhs1delta (deletion, microscopy) PMID:23697806
- SPOM_SPCC1672.09: SPCC1672.09delta (deletion, microscopy) PMID:20473289; SPCC1672.09delta (deletion, microscopy) PMID:23697806
- ifh1: crf1delta (deletion, microscopy) PMID:20473289; crf1delta (deletion, microscopy) PMID:23697806
- gid9: gid9delta (deletion, microscopy) PMID:20473289; gid9delta (deletion, microscopy) PMID:23697806
- vps45: vps45delta (deletion, microscopy) PMID:20473289; vps45delta (deletion, microscopy) PMID:23697806
- rad54: rad54delta (deletion, microscopy) PMID:20473289; rad54delta (deletion, microscopy) PMID:23697806; rad54delta (deletion, cell growth assay) PMID:12724426
- pex5: pex5delta (deletion, microscopy) PMID:20473289; pex5delta (deletion, microscopy) PMID:23697806
- snx12 (sorting nexin Snx12): snx12delta (deletion, microscopy) PMID:20473289; snx12delta (deletion, microscopy) PMID:23697806
- tef102: tef102delta (deletion, microscopy) PMID:20473289; tef102delta (deletion, cell growth assay) PMID:27168121
- tfg3: tfg3delta (deletion, microscopy) PMID:20473289; tfg3delta (deletion, microscopy) PMID:23697806; tfg3delta (deletion, cell growth assay) PMID:18622392; 1 more
- SPOM_SPBC8E4.05C (fumarate lyase): SPBC8E4.05cdelta (deletion, microscopy) PMID:20473289; SPBC8E4.05cdelta (deletion, microscopy) PMID:23697806
- nat2: nat2delta (deletion, microscopy) PMID:20473289; nat2delta (deletion, microscopy) PMID:23697806; nat2delta (deletion, cell growth assay) PMID:12618370
- fus1 (formin Fus1): fus1delta (deletion, microscopy) PMID:20473289; fus1delta (deletion, microscopy) PMID:23697806; fus1delta (deletion, cell growth assay) PMID:7791776
- rad13: rad13delta (deletion, microscopy) PMID:20473289; rad13delta (deletion, microscopy) PMID:23697806
- dbl1: dbl1delta (deletion, microscopy) PMID:20473289; dbl1delta (deletion, microscopy) PMID:23697806
- gpd1: gpd1delta (deletion, microscopy) PMID:20473289; gpd1delta (deletion, microscopy) PMID:23697806
- utp20: utp20delta (deletion, microscopy) PMID:20473289; utp20delta (deletion, microscopy) PMID:23697806
- lnp1: lnp1delta (deletion, microscopy) PMID:20473289; lnp1delta (deletion, microscopy) PMID:23697806
- SPOM_SPAC56E4.03 (aromatic aminotransferase): SPAC56E4.03delta (deletion, microscopy) PMID:20473289; SPAC56E4.03delta (deletion, microscopy) PMID:23697806
- pob3: pob3delta (deletion, microscopy) PMID:20473289; pob3delta (deletion, microscopy) PMID:23697806
- yhm2: yhm2delta (deletion, microscopy) PMID:20473289; yhm2delta (deletion, microscopy) PMID:23697806
- SPOM_SPAC869.01: SPAC869.01delta (deletion, microscopy) PMID:20473289; SPAC869.01delta (deletion, microscopy) PMID:23697806
- did2: did2delta (deletion, microscopy) PMID:20473289; did2delta (deletion, microscopy) PMID:23697806
- SPOM_SPCC63.13: SPCC63.13delta (deletion, microscopy) PMID:20473289; SPCC63.13delta (deletion, microscopy) PMID:23697806
- pmt3: pmt3delta (deletion, microscopy) PMID:20473289; pmt3delta (deletion, microscopy) PMID:23697806
